Organism: Rattus norvegicus
Source: Gene Ontology annotations
Aspect: cellular component
Evidence codes: IBA biological aspect of ancestor

Genes annotated directly (1):
- Hacl2 (2-hydroxyacyl-CoA lyase 2): part of, IBA

GO term: acetolactate synthase complex
A dimeric (a large and a small chain) or tetrameric (two large and two small chains) enzyme complex. Catalyzes the formation of acetolactate from pyruvate.
Identifier: GO:0005948
Synonyms: acetohydroxyacid synthase complex
Parent terms: is a transferase complex; part of cytoplasm
